# response to interleukin-4

Organism: Homo sapiens
Source: miEAA, miRPathDB GO Biological process mature

microRNAs (3):
hsa-miR-423-3p, hsa-miR-34a-5p, hsa-miR-615-3p
